rRNA pseudouridine synthesis
Macaca mulatta, Gene Ontology annotations

The intramolecular conversion of uridine to pseudouridine in an rRNA molecule.

Identifier: GO:0031118
Parent terms: is a rRNA modification; is a pseudouridine synthesis
Child terms with annotated genes: snoRNA guided rRNA pseudouridine synthesis (1); enzyme-directed rRNA pseudouridine synthesis (6)
Aspect: biological process
Evidence codes: IBA biological aspect of ancestor; IEA electronic annotation

Genes annotated directly (4):
- DKC1 (dyskerin pseudouridine synthase 1): involved in, IEA; IBA
- NOP10 (NOP10 ribonucleoprotein): involved in, IBA
- NHP2 (NHP2 ribonucleoprotein): involved in, IBA
- RPUSD4 (RNA pseudouridine synthase D4): involved in, IEA

Further genes annotated to more specific terms (5):
- GAR1 (GAR1 ribonucleoprotein)
- RPUSD1 (RNA pseudouridine synthase domain containing 1)
- RPUSD2 (RNA pseudouridine synthase domain containing 2)
- RPUSD3 (RNA pseudouridine synthase D3)
- TSR3 (TSR3 ribosome maturation factor)
